Transcription factor: ZNF142 (zinc finger protein 142)
Species: Homo sapiens
Database: ChEA3 tissue library, cervix
Content: genes co-expressed with the factor in samples of this tissue

Co-expressed genes (300):
PHYKPL LA16C-431H6.6 C15orf62 TTLL4 NOP9 KRT87P SLC9A5 ZNF746 CLN6 BCAN ZNF415P1 MECR KMT2D KRT86 MTCYBP3 RP11-603J24.7 LARP1 NUTM2F RP11-359B20.1 NUTM2G POLR1A TNPO2 KIRREL1 CSNK1D RCC2P6
SCMH1 GPD1 POGZ CAMTA2 MED22 NUTM1 TTC7A PHF12 NEURL1 PPRC1 GEMIN4 SRRM2 OGG1 KSR1 WASH5P AC004893.10 RUSC2 METTL22 ENPP7 WNK1 SHMT1P1 DHX33 SLC7A1 RP11-1H8.4 TRABD2B
IGHMBP2 RGP1 RPRD2 MTOR HM13 RP11-166O4.4 SYNPO SLC22A5 DHDDS RP11-831F12.3 SCUBE3 PTPN14 RCVRN NLE1 TUBG1P SPDYE16 POLL NSD1 COL27A1 TUBB8P1 AKR1B15 SH3GL1P2 CCT7P1 DDX11L1 HNRNPMP1
PRDX3P2 ZNF740 NUP214 LRRC41 CTD-2017C7.3 SRCAP RP5-916O11.3 RPTOR NCOA6 DPF2 SH3GL1P1 CYP4A22 RP11-170N16.2 SPDYE2 GOSR2 CSTPP1 CRTC3 DDI2 RP11-243J16.8 CACNB1 RP11-74D7.1 U51561.1 ANKRD61 SRF ATXN7L1
NPHP4 MACROH2A1 VSIG8 PVR AKT2 UBAP2 URB2 RCC2 H2AZP4 RP11-19G24.1 AC000078.5 AC007256.5 SLC22A23 ARHGAP17 POLR3H RORC RBM14 FSTL4 TEX38 MAP4 TMPRSS9 RP11-504G3.4 RP11-162A12.3 KANSL1 TCOF1
TANC2 MTG2 TRAF2 CDAN1 FUS RP11-174O3.3 RP11-629O1.3 ZNF687 DIDO1 RP11-20I20.1 RP11-411G7.2 PIP5K1A SLC9A8 NANOGP5 COBL RP11-188C12.2 RP11-214K3.5 ZNF445 STK33 SMG9 CCDC97 BTF3L4P1 CCNF GATAD2B CELSR3
PPARGC1B MED1 B4GALT7 SPDYE3 ZNF335 CTD-2228K2.2 EEF1B2P7 TGM4 ACTL10 RP11-597M17.2 HIF1AN RP11-9M16.3 PRRC2B JADE2 ZC3H11D SZT2 RP11-589M4.4 RAI1 FOSL1P1 AC002400.1 TMEM201 TYRO3 P4HTM NAA40 RP4-800M22.2
SLFNL1 OR7E117P CEP295NL USP36 CHADL AL365181.1 POM121 RP5-1041C10.3 ITM2BP1 RPL12P44 AADACL3 TOP3A ARHGAP35 TRAPPC12 NOL6 YLPM1 CHTOP FADS1 RHOBTB2 ANGPTL8 AMER1 ZNF609 TRIM25 ADGRG1 MINDY4
H2BC7 BOLA2P2 GGA2 CBX3P5 CTD-2012J19.1 GRAPL AC023271.1 RP11-46A10.8 PPIAP30 TSSK4 ANGPTL7 POLHP1 RP11-393I2.2 SF3A3P2 UBE2CP1 TIGD1 ANGEL1 KLC1 VDAC1P11 RPL7P21 TCF20 KATNAL2 RP11-572M11.2 PLET1 RPL7P57
UBE3B SEC16A RP11-46A10.6 XXBAC-B562F10.11 ZXDC ARK2C MARS2 NUDCD3 REDIC1 ORC2 OFD1P17 COG1 RP4-814D15.1 RCE1 RMND5B EPN2 GATA1 BRD2 ACIN1 FCF1P7 ZBTB48 RP11-274J7.3 SPEN RP11-101O6.2 KIF24
RPS2P41 ZNF592 ZFP64 SPTLC3 RPS20P33 LINC02693 CAV3 SNAP47 C1orf146 ERVW-1 SNX18P3 ANO7 SLC35H1 RP11-241J12.1 ALG3P1 EIF4BP5 RP11-1060J15.3 SPDYE21 DNAAF8 WFDC12 KIAA1549 CYB5R5 TMEM63A SNX18P7 ANKMY1
MORF4L1P1 RP11-57B24.2 IGF2BP3 CTD-2083E4.5 RP11-457I16.4 SCHIP1 ERGIC1 TICRR TPPP RP11-255A11.4 COQ10BP2 TSKU SEPTIN7P1 AC012513.4 TEAD1 SMOC1 CLEC16A SEC14L1P1 RP11-347C18.4 CTA-313A17.2 RP11-328C8.2 RP11-95J11.1 XPO6 CTD-2353N24.1 MTF1
